Disease: descending colon cancer
Species: Drosophila melanogaster
Database: Alliance of Genome Resources disease annotations
Identifier: DOID:12190
Synonyms: Ca descending colon; malignant neoplasm of left colon; malignant tumor of descending colon
Parent terms: is a colon cancer
Evidence codes: IEA electronic annotation

Associated genes (1):
- Kdm5 (Lysine demethylase 5): implicated via orthology, IEA based on KDM5C (Hsa)
